Organism: Homo sapiens
Source: Enrichr library Rummagene kinases
Set type: gene sets mined from supplementary tables of open-access papers
Resource: https://rummagene.com/

Genes (51):
- DNAJC3 (DnaJ heat shock protein family (Hsp40) member C3)
- PSG9 (pregnancy specific beta-1-glycoprotein 9)
- MAP2K5 (mitogen-activated protein kinase kinase 5)
- PSMB4 (proteasome 20S subunit beta 4)
- PRSS2 (serine protease 2)
- TMPRSS15 (transmembrane serine protease 15)
- PSAP (prosaposin)
- CEACAM5 (CEA cell adhesion molecule 5)
- PSG1 (pregnancy specific beta-1-glycoprotein 1)
- PSMA3 (proteasome 20S subunit alpha 3)
- PSMD4 (proteasome 26S subunit ubiquitin receptor, non-ATPase 4)
- CEACAM6 (CEA cell adhesion molecule 6)
- PSMC5 (proteasome 26S subunit, ATPase 5)
- LGMN (legumain)
- PSMD1 (proteasome 26S subunit, non-ATPase 1)
- PSG4 (pregnancy specific beta-1-glycoprotein 4)
- PRM1 (protamine 1)
- MAPK7 (mitogen-activated protein kinase 7)
- PSKH1 (protein serine kinase H1)
- PRSS3 (serine protease 3)
- PSG7 (pregnancy specific beta-1-glycoprotein 7)
- CEACAM1 (CEA cell adhesion molecule 1)
- PRLR (prolactin receptor)
- MAP2K2 (mitogen-activated protein kinase kinase 2)
- PSMA6 (proteasome 20S subunit alpha 6)
- PSMB7 (proteasome 20S subunit beta 7)
- MASP1 (MBL associated serine protease 1)
- PRPH (peripherin)
- MAP2K3 (mitogen-activated protein kinase kinase 3)
- PSMC1 (proteasome 26S subunit, ATPase 1)
- PSG6 (pregnancy specific beta-1-glycoprotein 6)
- PRSS3P2 (PRSS3 pseudogene 2)
- PSMA5 (proteasome 20S subunit alpha 5)
- PRSS1 (serine protease 1)
- PSMA4 (proteasome 20S subunit alpha 4)
- CEACAM7 (CEA cell adhesion molecule 7)
- MAPK9 (mitogen-activated protein kinase 9)
- PSMB1 (proteasome 20S subunit beta 1)
- PSMA1 (proteasome 20S subunit alpha 1)
- PSMC6 (proteasome 26S subunit, ATPase 6)
- PSMD2 (proteasome 26S subunit ubiquitin receptor, non-ATPase 2)
- PSMB6 (proteasome 20S subunit beta 6)
- PSMB3 (proteasome 20S subunit beta 3)
- PSMA2 (proteasome 20S subunit alpha 2)
- PSG3 (pregnancy specific beta-1-glycoprotein 3)
- PRL (prolactin)
- MAPK8 (mitogen-activated protein kinase 8)
- PROP1 (PROP paired-like homeobox 1)
- EIF2AK2 (eukaryotic translation initiation factor 2 alpha kinase 2)
- PSG8 (pregnancy specific beta-1-glycoprotein 8)
- PSMA7 (proteasome 20S subunit alpha 7)

Gene list: PMC4172779-13048 2014 87 MOESM1 ESM.pdf-32-MAPK4 MAPK4
Study: PMC4172779
